Organism: Sus scrofa
Source: Gene Ontology annotations
Aspect: molecular function
Evidence codes: IBA biological aspect of ancestor; IEA electronic annotation

Genes annotated directly (2):
- PSAP (prosaposin): enables, IBA
- CD1D (CD1d molecule): enables, IEA

Further genes annotated to more specific terms (3):
CD1.1 CD1B CD1E

GO term: lipid antigen binding
Binding to a lipid antigen.
Identifier: GO:0030882
Parent terms: is a antigen binding; is a lipid binding
Child terms with annotated genes: endogenous lipid antigen binding (4); exogenous lipid antigen binding (4)
